Gene set: Other disorders of tympanic membrane
Species: Homo sapiens
Database: Enrichr library PheWeb 2019
Set type: genes mapped to variants associated with a trait
Resource: http://pheweb.sph.umich.edu/

Genes (23):
ZNF800, PUM2, ANKS1B, SORCS1, AQP4, CAMTA1, NANOS1, SUCLA2, KLHL1, PABPC4L, ABCA1, COXFA4, KIF20B, LY75, PMS2, RPL38, LY75-CD302, CDH13, AC007461.1, C2CD3, ICA1, SYK, DCX
